# sensory perception

Organism: Canis lupus familiaris
Source: Gene Ontology annotations
Aspect: biological process
Further genes annotated only to more specific terms: 963
Evidence codes: IBA biological aspect of ancestor; IEA electronic annotation

The series of events required for an organism to receive a sensory stimulus, convert it to a molecular signal, and recognize and characterize the signal. This is a neurological process.

Genes annotated directly (2):
- ARR3 (arrestin 3): involved in, IBA
- SAG (S-antigen visual arrestin): involved in, IBA

Genes annotated directly: involved in, IEA (6):
- BBS4 (Bardet-Biedl syndrome 4)
- NXNL2 (nucleoredoxin like 2)
- PDYN (prodynorphin)
- PENK (proenkephalin)
- PNOC (prepronociceptin)
- TTC8 (tetratricopeptide repeat domain 8)

Identifier: GO:0007600
Parent terms: is a nervous system process
Child terms with annotated genes: sensory perception of chemical stimulus (797); proprioception (1); sensory perception of pain (28); sensory processing (2); detection of stimulus involved in sensory perception (800); sensory perception of temperature stimulus (10); sensory perception of light stimulus (81); sensory perception of mechanical stimulus (72); equilibrioception (5); sensory perception of itch (3)
